Set: ARX1
Organism: Saccharomyces cerevisiae
Source: YeastEnrichr library PPI Hubs BioGRID 2018
Set type: interaction partners of the named gene

Genes (113):
RPL3, LAS1, NMD3, NSA2, ARX1, RPL19B, NUP42, RPL16A, MRT4, TIF6, REI1, RPL36B, RDN25-1, PUF6, NUG1, NUP57, RPL26A, RPL24A, RPL31A, RPL20B, RPN10, RPL21A, NOP15, SQT1, MTR2,
RPL23A, REA1, RPL35A, RPL25, MMS22, MYO4, RPL8A, RPL16B, DHH1, RPN11, RDN58-2, RRP17, MEX67, RPL27A, RSA1, IPI3, FPR4, ERP2, RPL8B, NIP7, IPI1, ECM1, RPL26B, RLP7, VAM6,
RPP0, NOG1, RDN58-1, RPL43B, RPL11B, RPL30, NPL3, RPL1B, NOG2, NOP7, ARB1, CRM1, NUP100, PSE1, HMT1, NUP49, RPL2A, PWP1, ESP1, RPL7A, NUP1, NUP116, RDN25-2, RPL1A, NOP53,
AFG2, LSG1, RPL18A, GLE2, RPL35B, NOC4, RPC82, SSA1, BUD20, NSP1, CDC37, RPL4B, RLP24, RSA4, SDA1, PAB1, NOP9, TOM1, PRP43, ALB1, SSB2, RPN1, RPL19A, NUP2, RPF2,
YVH1, RPL4A, LOC1, JJJ1, DSS4, NUP159, NUP60, NOP13, RIX1, RPL10, CIC1, RPL5, RPL20A
